Organism: Mus musculus
Source: Mouse Genome Informatics, Mammalian Phenotype annotations of single-gene genotypes

Genes whose perturbation gives this phenotype (9):
- Acan (aggrecan): Acan<b2b183Clo>/Acan<b2b183Clo>
- Chsy1 (chondroitin sulfate synthase 1): Chsy1<tm1Lex>/Chsy1<tm1Lex> PMID:22280990
- Gdf5 (growth differentiation factor 5): Gdf5<bp-3J>/Gdf5<bp-3J> PMID:8145850; Gdf5<brp>/Gdf5<brp> PMID:908358; Gdf5<bp>/Gdf5<bp>; 4 more
- Hmga2 (high mobility group AT-hook 2): Hmga2<pg>/Hmga2<pg> PMID:14794889
- Lrp4 (low density lipoprotein receptor-related protein 4): Lrp4<mitt>/Lrp4<mitt> PMID:17119023; Lrp4<mte>/Lrp4<mte> PMID:17119023
- Lx (luxate): Lx/Lx PMID:24539709
- Nsdhl (NAD(P) dependent steroid dehydrogenase-like): Nsdhl<Bpa-1H>/Nsdhl<+> PMID:4588955
- Sfrp2 (secreted frizzled-related protein 2): Sfrp2<tm1.1Brle>/Sfrp2<tm1.1Brle> PMID:18446812
- Slc10a7 (solute carrier family 10 (sodium/bile acid cotransporter family), member 7): Slc10a7<tm1a(EUCOMM)Hmgu>/Slc10a7<tm1a(EUCOMM)Hmgu> PMID:30082715

Phenotype: brachypodia
decreased length of the autopod
Identifier: MP:0002772
Synonyms: decreased autopod length; short feet
Parent terms: is a decreased autopod size
